Organism: Homo sapiens
Source: Harmonizome dataset GeneRIF Biological Term Annotations
Set type: biological term
Association: gene-biological term associations from literature-supported statements describing functions of genes
Measurement: association by literature curation

Genes (7):
S100A1 SORBS2 XIRP1 LDB3 TTN FKRP ANK1

Gene set: myofibrils
